Gene list: cxc
Species: Homo sapiens
Database: Harmonizome dataset GeneRIF Biological Term Annotations
Set type: biological term
Association: gene-biological term associations from literature-supported statements describing functions of genes
Measurement: association by literature curation

Genes (58):
EP400 PF4 IL1B PDGFB CDK1 CXCL10 CCR2 CXCR1 MMP12 CCS CCL2 CCL13 CCL1 CHCHD4 IL17A MIR9-2 MIR9-3 MPO CXCL9 NDRG1 TNFSF13B LIN54 ACKR3 MIR9-1 HSF1
SOD1 GFER ZAP70 CCR5 CXCR2 CXCL8 IFNG CXCL2 CXCR6 IL6 VEGFA IFNL1 CXCL13 CCL7 IFI6 CXCR3 EDN1 CXCL11 STAT1 CXCL12 CXCR4 DMKN CXCL1 PPBP CXCL5
CXCL16 CXCL14 CXCR5 NEWENTRY CXCL3 EPAS1 LCP2 CCL8
